# negative regulation of chromosome organization

Organism: Macaca mulatta
Source: Gene Ontology annotations
Aspect: biological process
Evidence codes: IEA electronic annotation

Any process that stops, prevents or reduces the frequency, rate or extent of chromosome organization.

Genes annotated directly (1):
- SETMAR (SET domain and mariner transposase fusion gene): involved in, IEA

Further genes annotated to more specific terms (59):
SMARCA5, TNKS2, TRIP13, BUB1, ATRX, TPR, CTC1, KNTC1, A0A1D5QZV0, XRCC1, ACD, HASPIN, BAZ1B, CTPS1, TERF2IP, MAD1L1, RTEL1, USP44, TEX14, TRIR, ZWILCH, ZWINT, ERCC4, PLK1, NAA10,
FBXO5, DCP2, TERF2, RAD50, EXOSC10, ZNF207, ATM, TINF2, CDK3, HNRNPU, ZW10, NBN, WAPL, BUB1B, TP53, TERF1, TTK, IK, STN1, SMG6, SLX4, PIF1, EP300, NAT10, ERCC1,
BUB3, RAD21, SOX7, TNKS, SPDL1, HNRNPA1, MAD2L1, GNL3L, POT1

Identifier: GO:2001251
Synonyms: negative regulation of chromosome organisation
Parent terms: is a negative regulation of organelle organization; is a regulation of chromosome organization
Regulates: negatively regulates chromosome organization
Child terms with annotated genes: negative regulation of telomere maintenance (29); negative regulation of sister chromatid segregation (23); negative regulation of sister chromatid cohesion (5); negative regulation of chromosome condensation (4)
